GOMF_HISTONE_H3K9ME_H3K9ME2_DEMETHYLASE_ACTIVITY
Homo sapiens, MSigDB 2026.2.Hs, GO molecular function

histone H3K9me/H3K9me2 demethylase activity

Exact source: GO:0140683

Members (6):
HR, KDM1A, KDM3A, KDM3B, KDM7A, PHF8
